microRNA set: cardiac septum development
Species: Homo sapiens
Database: miEAA, miRPathDB GO Biological process mature

microRNAs (37):
- hsa-let-7c-5p
- hsa-miR-125b-1-3p
- hsa-miR-135b-5p
- hsa-miR-140-5p
- hsa-miR-145-5p
- hsa-miR-146a-5p
- hsa-miR-181a-5p
- hsa-miR-196a-5p
- hsa-miR-199a-5p
- hsa-miR-199b-5p
- hsa-miR-200a-3p
- hsa-miR-200b-3p
- hsa-miR-200c-3p
- hsa-miR-206
- hsa-miR-21-5p
- hsa-miR-214-3p
- hsa-miR-219a-5p
- hsa-miR-25-3p
- hsa-miR-26a-5p
- hsa-miR-27a-3p
- hsa-miR-34a-5p
- hsa-miR-34c-5p
- hsa-miR-424-5p
- hsa-miR-4310
- hsa-miR-449a
- hsa-miR-452-5p
- hsa-miR-4693-5p
- hsa-miR-497-5p
- hsa-miR-543
- hsa-miR-561-3p
- hsa-miR-6838-5p
- hsa-miR-7157-5p
- hsa-miR-9-3p
- hsa-miR-9-5p
- hsa-miR-92a-3p
- hsa-miR-92b-3p
- hsa-miR-98-5p
